microRNA set: GO0030819 positive regulation of camp biosynthetic process
Species: Homo sapiens
Database: miEAA, miRWalk GO mature

microRNAs (22):
hsa-let-7b-5p hsa-let-7c-5p hsa-miR-1-3p hsa-miR-124-3p hsa-miR-125b-5p hsa-miR-149-5p hsa-miR-181a-5p hsa-miR-183-5p hsa-miR-186-5p hsa-miR-19a-3p hsa-miR-21-5p hsa-miR-26a-5p hsa-miR-26b-5p hsa-miR-27a-3p hsa-miR-335-5p hsa-miR-33a-5p hsa-miR-33b-5p hsa-miR-504-5p hsa-miR-744-5p hsa-miR-758-3p hsa-miR-877-3p hsa-miR-877-5p
